Organism: Mus musculus (genes given as human orthologs)
Source: Harmonizome dataset MPO Gene-Phenotype Associations
Set type: phenotype
Association: gene-phenotype associations from phenotyping studies of knockout mice
Measurement: association by various assays depending on phenotype

Genes (10):
- CDKN1B (cyclin dependent kinase inhibitor 1B)
- NKX3-1 (NK3 homeobox 1)
- CYP19A1 (cytochrome P450 family 19 subfamily A member 1)
- LHCGR (luteinizing hormone/choriogonadotropin receptor)
- TMPRSS2 (transmembrane serine protease 2)
- HOXB13 (homeobox B13)
- STAT5A (signal transducer and activator of transcription 5A)
- AIRE (autoimmune regulator)
- HTR3A (5-hydroxytryptamine receptor 3A)
- SCRIB (scribble planar cell polarity protein)

Gene list: abnormal prostate gland physiology
any functional anomaly of the gland in males that secretes part of the seminiferous fluid (Mammalian Phenotype Ontology, MP_0003607)
Link: http://www.informatics.jax.org/searches/Phat.cgi?id=MP:0003607
